C11orf96 (Homo sapiens): relations recorded in curated interaction databases

C11orf96 interacts with DDX39A (BioGRID) [PMID 32393512].